Organism: Rattus norvegicus
Source: miEAA, miRBase Seed family mature

microRNAs (1):
rno-miR-3590-3p

microRNA set: AGCACAA
